ZNF599 (zinc finger protein 599)
Homo sapiens, ChEA3 tissue library, liver

Content: genes co-expressed with the factor in samples of this tissue

Co-expressed genes (300):
CYP27C1, TAF1L, GPATCH1, ACOXL, RP9P, THAP8, XPA, ZNF157, RP11-157G21.2, ACYP1, RP11-318A15.7, EFCAB6, ZNF302, MEIKIN, CIB3, CYP20A1, FHL3, NDUFAF4P1, WDSUB1, PRSS40A, IMMP1L, BLOC1S5, AMZ2P1, PMS2P1, ZNF430,
AGGF1P1, ASB10, PSMB10, CD1E, CCNL2P1, CIART, VMA22, AGGF1P2, ANKRD34A, SWSAP1, CZIB, BTF3P15, TAS2R40, GPM6A, GRAP, MTND2P6, ZSWIM7, CRIPT, RPL35AP31, CTD-2182N23.1, MTCYBP16, TRAV38-2DV8, APOOL, RP11-1134I14.6, RP11-170N16.2,
HNRNPCP6, LSM8, HOXA2, ANAPC15, IGHEP2, KCNA1, FBXL9P, TSEN15P2, PNLIPRP1, ZNF557, RABGEF1, GMCL1P2, TRAV29DV5, RP11-144G6.13, PDE1B, STKLD1, GTF2H5, ZNF570, PLN, RP3-395C13.1, RP11-529J17.3, PPCDC, TRMT10B, FAM167B, FRG1DP,
TMTC3, ZNF85, MTND2P8, CD6, FGD5P1, TNRC18P2, POLR2G, AGBL1, TREX1, SNX21, FCGR1CP, LPAR6, RNF113A, RP11-345J4.1, PURG, RNF17, RP11-75L1.2, COMMD7, RP11-231P20.6, BTF3P8, PDE6G, ARL3, CLLU1-AS1, RP11-758N13.3, C16orf95,
RP11-217O12.1, PCDH11X, ZNF184, STARD3NL, RANGRF, SARNP, AC019181.3, THEMIS, SYF2, ZMAT5, RPS2P24, RP11-38C17.1, ZNHIT3, UQCC5, CCR10, REM1, CTD-3107M8.2, PNMA8B, LCMT2, TYR, TTC21A, XXBAC-BPG541D20.6, RP9, NEPNP, UQCC6,
LIN52, C18ORF21, C3orf18, FRG1HP, DDX28, CKLF, ZNF681, NXT2, RBM43P1, PRPF38A, SPAG16, CNPY4, MTND4LP5, CLCN1, RPL7P13, TRAV13-2, BNIP3P37, PRR19, FCER1A, FCRLB, NDUFB3, RP11-451J24.1, HLA-DRB7, MFAP1P1, GON7,
PRR23C, RPUSD3, IQCF1, MYOM2, GIMAP7, OR51E1, SUMO2, RP11-771F20.1, AP000275.65, ZCWPW2, KBTBD2, MTRF1, MRPS18C, ASB2, IGKV1-13, PDCL3, C17orf100, FCER2, EML1, CD300C, RPA3, TCHP, HMGB1P8, MTND1P2, RPL5P11,
ZNF81, COQ6, SS18L2, MIXL1, RAB38, ACTRT1, RP11-229P13.2, ITGB1BP1, STX8, CTD-2165H16.3, CTD-2521M24.4, RFTN2, TSTD1, WBP2NL, ARHGEF33, ISCA2, CNBD2, ZNF606, MECR, SPATA4, AC013262.1, TM2D1, CMB9-22P13.1, HELQ, CTA-351J1.1,
GEMIN2, TRBV23-1, ZBED11, B4GALT3, ALKAL1, LSM5, PLAC8, TMA7, TMEM179B, PSMB8, AC010150.1, CR2, PABPC1P11, DEMA1, GIMAP2, CHIC2, PLD6, CALHM2, SIT1, CYP4F8, UBE2D1, TMEM35B, RP11-599B13.6, PPM1K, KLRG1,
EIF3EP2, RP11-90H3.1, SHCBP1L, RP11-360O19.5, CHURC1, GIMAP4, CTB-159G17.3, PPP3CC, DTNBP1, ZNF582, SLC36A3, LAMTOR5, LIN7B, PSTK, LY9, CCDC171, PET100, KBTBD12, TMEM267, COMMD3, SESN1, RP13-93L13.2, RPP40, SUMO4, SVBP,
RP11-428G5.7, OSTF1, RP3-499B10.3, XXBAC-BCX360G3.2, XXBAC-BPG554J19.2, EXTL2, POLR2I, DYNLT1, KBTBD3, TBCB, CTD-2158P22.1, RPA2, METTL26, SDHAF2, NECAP2, HSCB, BP-21201H5.1, RP11-57G10.1, TMEM69, RPSAP44, SHLD1, COX7A2L, RP11-483K5.2, NDUFA12, TBC1D10C,
AC083873.4, B3GLCT, COPS9, BTBD7P1, CMTM7, TRAT1, GABPB1, LTC4S, CFAP298, RP11-119H12.1, TTC32, TSEN15, RPS3P6, EMC4, UBE3D, AC098614.2, AC005363.9, POLR3K, CRLF3, COMMD1, SLC9A4, KCNA7, ROMO1, HIKESHI, LAMTOR4
